IL36RN (Homo sapiens): relations recorded in curated interaction databases

IL36RN interacts with AGPAT1 (BioGRID) [PMID 33961781]; AGR2 (IntAct/BioGRID) [PMID 32296183]; AP3M1 (IntAct/BioGRID) [PMID 32296183]; C18orf21 (BioGRID) [PMID 33961781]; CCR1 (BioGRID) [PMID 33961781]; CDK15 (IntAct/BioGRID) [PMID 28514442, 33961781]; CERS3 (BioGRID) [PMID 33961781]; CNOT4 (IntAct/BioGRID) [PMID 32296183]; CRACR2B (IntAct/BioGRID) [PMID 32296183]; DDIT4L (IntAct/BioGRID) [PMID 32296183]; DDX19B (IntAct/BioGRID) [PMID 28514442]; GOT1 (BioGRID) [PMID 33961781]; HCN1 (BioGRID) [PMID 33961781]; HNRNPLL (IntAct/BioGRID) [PMID 28514442]; HPCA (IntAct/BioGRID) [PMID 32296183]; INCA1 (IntAct/BioGRID) [PMID 32296183]; IRAK4 (IntAct/BioGRID) [PMID 32296183]; MBNL1 (BioGRID) [PMID 33961781]; MCM6 (IntAct/BioGRID/HPRD) [PMID 16189514]; OR2A4 (BioGRID) [PMID 33961781]; PHF11 (BioGRID) [PMID 33961781]; PIGT (BioGRID) [PMID 33961781]; PPP2R2B (BioGRID) [PMID 33961781]; PRTFDC1 (BioGRID) [PMID 33961781]; REL (IntAct/BioGRID) [PMID 25416956, 32296183].
IL36RN interacts with RNF115 (BioGRID) [PMID 33961781]; RRAS (IntAct/BioGRID) [PMID 28514442, 33961781]; SARAF (BioGRID) [PMID 33961781]; SH2B2 (IntAct/BioGRID) [PMID 32296183]; SKIL (IntAct/BioGRID/HPRD) [PMID 15231748]; SMAD3 (IntAct) [PMID 15527767]; SRC (IntAct/BioGRID) [PMID 28514442, 33961781]; SRSF8 (IntAct/BioGRID) [PMID 28514442, 33961781]; SSBP2 (IntAct/BioGRID/HPRD) [PMID 16189514, 33961781]; SSBP3 (IntAct/BioGRID) [PMID 25416956, 32296183]; SSBP4 (IntAct/BioGRID/HPRD) [PMID 16189514, 32296183]; SSUH2 (BioGRID) [PMID 33961781]; STX17 (BioGRID) [PMID 33961781]; TBC1D22B (IntAct/BioGRID) [PMID 28514442, 33961781]; TXN2 (BioGRID) [PMID 33961781]; UBB (IntAct/BioGRID) [PMID 28514442, 33961781]; UBL4B (IntAct/BioGRID) [PMID 32296183]; ZC3HC1 (BioGRID) [PMID 33961781]; ZKSCAN4 (IntAct/BioGRID) [PMID 32296183]; ZNF512B (IntAct/BioGRID) [PMID 15231748].